transepithelial water transport
Danio rerio, Gene Ontology annotations

The directed movement of water (H2O) from one side of an epithelium to the other.

Identifier: GO:0035377
Parent terms: is a water transport; is a epithelial fluid transport
Aspect: biological process
Evidence codes: ISS sequence or structural similarity

Genes annotated directly (1):
- cftr (CF transmembrane conductance regulator): involved in, ISS
